Organism: Homo sapiens
Source: Human Protein Atlas

Genes (248):
- ADAM23: (immune cell enriched, 2.1 nTPM)
- ANXA2R: (group enriched, 56.3 nTPM)
- APOBEC3H: (group enriched, 12.1 nTPM)
- BCL11B: (group enriched, 2.8 nTPM)
- BEX5: (group enriched, 11.6 nTPM)
- BIN1: (group enriched, 192.6 nTPM)
- C20orf204: (group enriched, 2.6 nTPM)
- CAMK4: (group enriched, 17.4 nTPM)
- CCR6 (C-C motif chemokine receptor 6): (group enriched, 27.4 nTPM)
- CD2: (group enriched, 611.9 nTPM)
- CD226: (group enriched, 28.9 nTPM)
- CD247: (group enriched, 181.3 nTPM)
- CD3D: (group enriched, 1184.7 nTPM)
- CD3E: (group enriched, 415.6 nTPM)
- CD3G: (group enriched, 187.4 nTPM)
- CD4: (group enriched, 153.8 nTPM)
- CD40LG: (group enriched, 80.5 nTPM)
- CD6: (group enriched, 51.5 nTPM)
- CD96: (group enriched, 67.1 nTPM)
- CDC20: (group enriched, 3.2 nTPM)
- CDO1: (immune cell enhanced, 1.5 nTPM)
- CEP70: (group enriched, 2.1 nTPM)
- CHN1: (group enriched, 6.8 nTPM)
- CIART: (immune cell enhanced, 1.4 nTPM)
- CLEC2D: (group enriched, 184.0 nTPM)
- CPA5: (group enriched, 16.9 nTPM)
- CRIP2: (group enriched, 80.5 nTPM)
- CRYGN: (immune cell enhanced, 1.1 nTPM)
- DENND2D: (group enriched, 172.4 nTPM)
- DHRS3: (group enriched, 47.0 nTPM)
- DMTN: (group enriched, 3.7 nTPM)
- DOCK9: (group enriched, 4.2 nTPM)
- DRC2: (group enriched, 7.5 nTPM)
- ELOVL6: (group enriched, 1.0 nTPM)
- ENO2 (enolase 2): (group enriched, 13.1 nTPM)
- ENSG00000289723: (group enriched, 16.5 nTPM)
- EPHA1: (group enriched, 1.9 nTPM)
- EPHA4: (group enriched, 2.5 nTPM)
- EPHX2: (group enriched, 35.1 nTPM)
- EVA1C: (group enriched, 3.2 nTPM)
- FAM171A1: (group enriched, 2.5 nTPM)
- FAM241B: (group enriched, 10.6 nTPM)
- FBLN7 (fibulin 7): (group enriched, 34.5 nTPM)
- FBXO32: (group enriched, 3.6 nTPM)
- FLT3LG: (group enriched, 158.7 nTPM)
- GAL3ST4: (group enriched, 4.5 nTPM)
- GATA3: (group enriched, 41.5 nTPM)
- GLB1L3: (group enriched, 3.1 nTPM)
- GPR15: (group enriched, 10.8 nTPM)
- GPR25: (immune cell enhanced, 27.6 nTPM)
- GRAMD2B: (group enriched, 1.6 nTPM)
- GRAP2: (group enriched, 37.6 nTPM)
- GZMA: (group enriched, 250.8 nTPM)
- GZMH: (group enriched, 492.5 nTPM)
- H3C8 (H3 clustered histone 8): (immune cell enhanced, 1.2 nTPM)
- HKDC1: (group enriched, 3.1 nTPM)
- HPCAL4: (immune cell enhanced, 3.0 nTPM)
- HSD11B1: (immune cell enhanced, 5.7 nTPM)
- IFITM1: (group enriched, 3131.5 nTPM)
- IFNG: (group enriched, 2.4 nTPM)
- IFNL1: (group enriched, 1.3 nTPM)
- IL23A: (group enriched, 25.8 nTPM)
- IL7R: (group enriched, 214.4 nTPM)
- INPP4B: (immune cell enhanced, 30.2 nTPM)
- ISM1: (immune cell enhanced, 1.1 nTPM)
- ITK: (group enriched, 55.6 nTPM)
- ITM2A: (group enriched, 205.2 nTPM)
- JAKMIP1: (group enriched, 10.9 nTPM)
- JAKMIP2: (group enriched, 2.8 nTPM)
- KCNA3: (group enriched, 8.5 nTPM)
- KIF21A: (group enriched, 4.4 nTPM)
- KRT1: (immune cell enhanced, 2.3 nTPM)
- KRTCAP3: (group enriched, 5.7 nTPM)
- LAIR2 (leukocyte associated immunoglobulin like receptor 2): (group enriched, 13.8 nTPM)
- LAT: (group enriched, 295.3 nTPM)
- LBH: (group enriched, 84.1 nTPM)
- LCK: (group enriched, 1091.0 nTPM)
- LIME1 (Lck interacting transmembrane adaptor 1): (group enriched, 438.9 nTPM)
- LOC728743 (zinc finger domain-containing protein LOC728743): (group enriched, 5.4 nTPM)
- LY9 (lymphocyte antigen 9): (group enriched, 97.8 nTPM)
- MAL: (group enriched, 218.3 nTPM)
- MB21D2 (Mab-21 domain containing 2): (immune cell enhanced, 4.2 nTPM)
- MT1F: (group enriched, 49.1 nTPM)
- MYO6: (group enriched, 1.7 nTPM)
- NEFL: (immune cell enriched, 11.2 nTPM)
- NMT2: (group enriched, 17.5 nTPM)
- NMU: (group enriched, 1.1 nTPM)
- NPDC1: (group enriched, 19.1 nTPM)
- NSG1: (group enriched, 38.4 nTPM)
- P3H4 (prolyl 3-hydroxylase family member 4 (inactive)): (group enriched, 2.5 nTPM)
- PBX4: (group enriched, 1.2 nTPM)
- PCSK1N: (group enriched, 5.0 nTPM)
- PDCD1: (group enriched, 8.7 nTPM)
- PLCG1 (phospholipase C gamma 1): (group enriched, 4.1 nTPM)
- PLEK2: (group enriched, 2.0 nTPM)
- PPP2R2B (protein phosphatase 2 regulatory subunit Bbeta): (group enriched, 2.4 nTPM)
- PRDM1: (group enriched, 20.3 nTPM)
- PRKCH: (group enriched, 88.5 nTPM)
- PRKCQ: (group enriched, 24.5 nTPM)
- PTPN4: (group enriched, 16.9 nTPM)
- PVRIG: (group enriched, 193.5 nTPM)
- PYHIN1: (group enriched, 40.9 nTPM)
- RALGDS: (group enriched, 10.9 nTPM)
- RASGRF2: (group enriched, 2.6 nTPM)
- RCAN2: (group enriched, 1.1 nTPM)
- RLN2: (group enriched, 2.8 nTPM)
- SARDH: (group enriched, 3.2 nTPM)
- SCML4: (group enriched, 75.0 nTPM)
- SH2D1A: (group enriched, 73.1 nTPM)
- SIT1: (group enriched, 250.7 nTPM)
- SLA2: (group enriched, 23.8 nTPM)
- SLC25A42: (group enriched, 1.6 nTPM)
- SLFN5: (group enriched, 30.8 nTPM)
- SMIM33: (immune cell enhanced, 1.2 nTPM)
- SPEF2: (group enriched, 1.9 nTPM)
- SPOCK2: (group enriched, 46.3 nTPM)
- ST6GALNAC1: (group enriched, 8.9 nTPM)
- SUSD4: (immune cell enhanced, 6.8 nTPM)
- TAFA1: (group enriched, 5.6 nTPM)
- TCEA3: (immune cell enhanced, 8.4 nTPM)
- TCF7: (group enriched, 49.9 nTPM)
- TGFBR3: (group enriched, 8.9 nTPM)
- THEMIS: (group enriched, 32.5 nTPM)
- TIMD4 (T cell immunoglobulin and mucin domain containing 4): (group enriched, 1.3 nTPM)
- TJP3: (group enriched, 3.1 nTPM)
- TMEM244: (immune cell enhanced, 1.4 nTPM)
- TMEM45B: (group enriched, 3.1 nTPM)
- TNFRSF25: (group enriched, 4.4 nTPM)
- TNFRSF4: (group enriched, 25.6 nTPM)
- TPO: (group enriched, 2.0 nTPM)
- TRAC: (group enriched, 2948.4 nTPM)
- TRAJ10: (group enriched, 156.8 nTPM)
- TRAJ13: (group enriched, 83.0 nTPM)
- TRAJ14: (group enriched, 7.6 nTPM)
- TRAJ16: (group enriched, 55.8 nTPM)
- TRAJ18: (group enriched, 66.3 nTPM)
- TRAJ20: (group enriched, 124.9 nTPM)
- TRAJ22: (immune cell enhanced, 150.2 nTPM)
- TRAJ24: (group enriched, 52.1 nTPM)
- TRAJ25: (group enriched, 5.0 nTPM)
- TRAJ26: (group enriched, 80.6 nTPM)
- TRAJ27 (T cell receptor alpha joining 27): (group enriched, 142.3 nTPM)
- TRAJ29: (group enriched, 107.1 nTPM)
- TRAJ3: (group enriched, 200.9 nTPM)
- TRAJ30: (group enriched, 79.8 nTPM)
- TRAJ31: (group enriched, 147.5 nTPM)
- TRAJ32: (group enriched, 153.0 nTPM)
- TRAJ34: (group enriched, 134.9 nTPM)
- TRAJ35: (group enriched, 56.8 nTPM)
- TRAJ36: (group enriched, 61.4 nTPM)
- TRAJ37: (group enriched, 202.5 nTPM)
- TRAJ39: (immune cell enhanced, 205.4 nTPM)
- TRAJ4: (group enriched, 223.4 nTPM)
- TRAJ40: (group enriched, 132.1 nTPM)
- TRAJ41: (group enriched, 95.3 nTPM)
- TRAJ42: (group enriched, 152.3 nTPM)
- TRAJ43: (group enriched, 178.9 nTPM)
- TRAJ44: (group enriched, 215.3 nTPM)
- TRAJ45: (group enriched, 131.1 nTPM)
- TRAJ47: (group enriched, 106.5 nTPM)
- TRAJ48: (group enriched, 80.9 nTPM)
- TRAJ49: (group enriched, 196.6 nTPM)
- TRAJ5: (group enriched, 157.0 nTPM)
- TRAJ53: (group enriched, 79.1 nTPM)
- TRAJ54: (group enriched, 163.1 nTPM)
- TRAJ56: (group enriched, 49.9 nTPM)
- TRAJ57: (group enriched, 81.2 nTPM)
- TRAJ58: (group enriched, 58.4 nTPM)
- TRAJ6: (group enriched, 135.4 nTPM)
- TRAJ61: (group enriched, 4.8 nTPM)
- TRAJ7: (group enriched, 44.3 nTPM)
- TRAJ9: (group enriched, 137.7 nTPM)
- TRAV1-1: (group enriched, 11.8 nTPM)
- TRAV10: (group enriched, 38.4 nTPM)
- TRAV12-1: (group enriched, 206.0 nTPM)
- TRAV12-2: (group enriched, 102.3 nTPM)
- TRAV12-3: (immune cell enhanced, 187.2 nTPM)
- TRAV13-2: (group enriched, 94.4 nTPM)
- TRAV14DV4: (group enriched, 38.4 nTPM)
- TRAV17: (group enriched, 81.7 nTPM)
- TRAV18: (group enriched, 5.6 nTPM)
- TRAV19: (group enriched, 17.9 nTPM)
- TRAV20: (group enriched, 124.6 nTPM)
- TRAV21: (group enriched, 221.3 nTPM)
- TRAV23DV6: (immune cell enhanced, 79.5 nTPM)
- TRAV24: (group enriched, 24.5 nTPM)
- TRAV25: (group enriched, 33.6 nTPM)
- TRAV26-1: (immune cell enhanced, 37.6 nTPM)
- TRAV26-2: (group enriched, 53.0 nTPM)
- TRAV27: (group enriched, 51.7 nTPM)
- TRAV29DV5: (group enriched, 99.6 nTPM)
- TRAV3: (group enriched, 48.9 nTPM)
- TRAV30: (group enriched, 23.5 nTPM)
- TRAV34: (group enriched, 9.9 nTPM)
- TRAV36DV7: (group enriched, 29.3 nTPM)
- TRAV38-1: (group enriched, 41.3 nTPM)
- TRAV38-2DV8: (group enriched, 183.6 nTPM)
- TRAV39: (group enriched, 33.4 nTPM)
- TRAV4 (T cell receptor alpha variable 4): (group enriched, 82.2 nTPM)
- TRAV40: (group enriched, 5.4 nTPM)
- TRAV41: (immune cell enhanced, 77.3 nTPM)
- TRAV5: (group enriched, 49.7 nTPM)
- TRAV6 (T cell receptor alpha variable 6): (group enriched, 33.8 nTPM)
- TRAV8-1: (group enriched, 39.7 nTPM)
- TRAV8-2: (group enriched, 143.9 nTPM)
- TRAV8-4: (group enriched, 185.5 nTPM)
- TRAV8-6: (group enriched, 89.6 nTPM)
- TRAV9-2: (group enriched, 178.9 nTPM)
- TRBJ1-2: (group enriched, 495.9 nTPM)
- TRBJ1-5: (group enriched, 551.0 nTPM)
- TRBJ2-2: (group enriched, 336.7 nTPM)
- TRBJ2-2P: (group enriched, 570.4 nTPM)
- TRBJ2-3: (group enriched, 1125.9 nTPM)
- TRBJ2-7: (group enriched, 2394.0 nTPM)
- TRBV10-1: (group enriched, 4.7 nTPM)
- TRBV10-2: (group enriched, 11.9 nTPM)
- TRBV11-1: (group enriched, 20.1 nTPM)
- TRBV11-3 (T cell receptor beta variable 11-3): (group enriched, 12.0 nTPM)
- TRBV12-3: (group enriched, 29.3 nTPM)
- TRBV12-4 (T cell receptor beta variable 12-4): (group enriched, 28.7 nTPM)
- TRBV12-5 (T cell receptor beta variable 12-5): (group enriched, 4.8 nTPM)
- TRBV13: (group enriched, 7.9 nTPM)
- TRBV14: (group enriched, 20.3 nTPM)
- TRBV15: (group enriched, 14.6 nTPM)
- TRBV16: (group enriched, 2.6 nTPM)
- TRBV19: (group enriched, 51.1 nTPM)
- TRBV2: (group enriched, 120.8 nTPM)
- TRBV20OR9-2: (group enriched, 9.8 nTPM)
- TRBV25-1: (group enriched, 8.7 nTPM)
- TRBV27 (T cell receptor beta variable 27): (group enriched, 61.3 nTPM)
- TRBV29-1: (group enriched, 129.0 nTPM)
- TRBV3-1: (group enriched, 52.7 nTPM)
- TRBV5-5: (group enriched, 36.9 nTPM)
- TRBV5-6: (group enriched, 40.3 nTPM)
- TRBV7-1: (immune cell enhanced, 2.0 nTPM)
- TRBV7-2: (immune cell enhanced, 398.9 nTPM)
- TRBV7-3: (immune cell enhanced, 32.0 nTPM)
- TRBV7-6: (group enriched, 54.9 nTPM)
- TRBV7-7: (group enriched, 7.9 nTPM)
- TRBV7-9: (group enriched, 48.6 nTPM)
- TRBV9 (T cell receptor beta variable 9): (group enriched, 20.1 nTPM)
- TRIM2: (immune cell enhanced, 1.0 nTPM)
- UBASH3A: (group enriched, 28.3 nTPM)
- WNT1: (group enriched, 2.0 nTPM)
- WNT7A: (group enriched, 1.7 nTPM)
- XPNPEP2: (group enriched, 1.3 nTPM)
- ZAP70: (group enriched, 71.8 nTPM)
- ZNF365: (group enriched, 2.2 nTPM)

Gene class: Elevated expression in memory CD4 T-cell (blood cell)
